Organism: Rattus norvegicus
Source: Rat Genome Database disease ontology annotations
Evidence codes: ISO sequence orthology

Genes annotated directly (4):
- Col6a3 (collagen type VI alpha 3 chain): ISO from ClinVar PMID:11992252
- Col12a1 (collagen type XII alpha 1 chain): ISO from ClinVar PMID:25741868
- Col6a1 (collagen type VI alpha 1 chain): ISO from OMIM; ISO from ClinVar PMID:10329467 | susceptibility, ISO PMID:8782832
- Col6a2 (collagen type VI alpha 2 chain): ISO from ClinVar PMID:11381124 | susceptibility, ISO PMID:8782832

Disease: Bethlem myopathy 1A
A Bethlem myopathy that has material basis in heterozygous mutation in the COL6A1 gene on chromosome 21q22.
Identifier: DOID:0061198
Synonyms: BTHLM1A
Parent terms: is a Bethlem myopathy; is a autosomal dominant disease
